Organism: Saccharomyces cerevisiae S288C
Source: Gene Ontology annotations
Aspect: molecular function
Evidence codes: EXP inferred from experiment; IEA electronic annotation

Genes annotated directly (3):
- ALE1 (lysophospholipid acyltransferase): enables, EXP PMID:17890783; EXP PMID:26643989; IEA
- SLC1: enables, EXP PMID:26643989; IEA
- TGL3 (bifunctional triglyceride lipase/lysophosphatidylethanolamine acyltransferase): enables, IEA

GO term: 1-acylglycerophosphoethanolamine O-acyltransferase activity
Catalysis of the reaction: a 1-acyl-sn-glycero-3-phosphoethanolamine + an acyl-CoA = a 1,2-diacyl-sn-glycero-3-phosphoethanolamine + CoA.
Identifier: GO:0106262
Parent terms: is a acyltransferase activity, transferring groups other than amino-acyl groups
